Organism: Sus scrofa
Source: Gene Ontology annotations
Aspect: biological process
Evidence codes: IEA electronic annotation

Genes annotated directly (1):
- NKD1 (NKD inhibitor of WNT signaling pathway 1): involved in, IEA

Further genes annotated to more specific terms (2):
- NPHP3 (nephrocystin 3)
- MESP1 (mesoderm posterior bHLH transcription factor 1)

GO term: convergent extension
The morphogenetic process in which an epithelium narrows along one axis and lengthens in a perpendicular axis.
Identifier: GO:0060026
Parent terms: is a morphogenesis of an epithelium
Child terms with annotated genes: convergent extension involved in gastrulation (1); convergent extension involved in organogenesis (1)
